Organism: Mus musculus
Source: Rat Genome Database disease ontology annotations
Evidence codes: IMP mutant phenotype; ISO sequence orthology

Genes annotated directly (40):
- Arid1a (AT-rich interaction domain 1A): disease progression, ISO PMID:24767857
- Atm (ataxia telangiectasia mutated): ISO from ClinVar PMID:10397742
- Atp6v1c1 (ATPase, H+ transporting, lysosomal V1 subunit C1): ISO PMID:23722107
- Azgp1 (alpha-2-glycoprotein 1, zinc): disease progression, ISO PMID:23935945
- Bcl2l10 (Bcl2-like 10): IMP PMID:21171085; ISO PMID:21171085
- Bcor (BCL6 interacting corepressor): disease progression, ISO PMID:27313181
- Birc5 (baculoviral IAP repeat-containing 5): ISO PMID:12854136
- Brca1 (breast cancer 1, early onset): disease progression, ISO PMID:23569343
- Cblb (Cbl proto-oncogene b): disease progression, ISO PMID:28334634 | severity, ISO PMID:20038312
- Cbx7 (chromobox 7): ISO PMID:22041561
- Ccnd2 (cyclin D2): disease progression, ISO PMID:14612939; ISO PMID:9778110 | severity, ISO PMID:14612939
- Cdkn1a (cyclin dependent kinase inhibitor 1A): disease progression, ISO PMID:11745255
- Cxcl15 (C-X-C motif chemokine ligand 15): susceptibility, ISO PMID:31522447
- Erbb2 (erb-b2 receptor tyrosine kinase 2): disease progression, ISO PMID:21709195
- Erbb3 (erb-b2 receptor tyrosine kinase 3): disease progression, ISO PMID:21709195
- Erbb4 (erb-b2 receptor tyrosine kinase 4): disease progression, ISO PMID:21709195
- Fgfr2 (fibroblast growth factor receptor 2): treatment, ISO PMID:31255687
- Gpx1 (glutathione peroxidase 1): exacerbates, ISO PMID:8001233
- Grb7 (growth factor receptor bound protein 7): ISO PMID:9125150
- Kdm4a (lysine (K)-specific demethylase 4A): severity, ISO PMID:24802408
- Kdm4c (lysine (K)-specific demethylase 4C): severity, ISO PMID:24418035
- Kdm5a (lysine demethylase 5A): ISO PMID:23794145
- Kmt2c (lysine (K)-specific methyltransferase 2C): severity, ISO PMID:25222251
- Kras (Kras proto-oncogene, GTPase): ISO PMID:7773929
- Letmd1 (LETM1 domain containing 1): ISO PMID:12879013
- Mdc1 (mediator of DNA damage checkpoint 1): severity, ISO PMID:23569343
- Mmp1a (matrix metallopeptidase 1a (interstitial collagenase)): ISO PMID:20944126
- Mmp1b (matrix metallopeptidase 1b (interstitial collagenase)): ISO PMID:20944126
- Mmp2 (matrix metallopeptidase 2): ISO PMID:20434464
- Mmp9 (matrix metallopeptidase 9): ISO PMID:20434464
- Mre11a (MRE11A homolog A, double strand break repair nuclease): ISO PMID:15319296
- Mutyh (mutY DNA glycosylase): ISO PMID:15273732
- Parp1 (poly (ADP-ribose) polymerase family, member 1): susceptibility, ISO PMID:18716896
- Rnf43 (ring finger protein 43): ISO PMID:24816253 | exacerbates, ISO PMID:26184844
- Slc3a2 (solute carrier family 3 (activators of dibasic and neutral amino acid transport), member 2): disease progression, ISO PMID:29179459
- Sparc (secreted acidic cysteine rich glycoprotein): ISO PMID:12359048
- Spint1 (serine protease inhibitor, Kunitz type 1): severity, ISO PMID:16273651
- Tnfaip3 (tumor necrosis factor, alpha-induced protein 3): ISO PMID:31153693
- Xpo1 (exportin 1): exacerbates, ISO PMID:24026662
- Xrcc1 (X-ray repair complementing 1): onset, ISO PMID:20863780

Further genes annotated to more specific terms (58):
Abca13, Alb, Alx4, Amigo2, Apc, Apoc1, Apoc3, Birc2, Birc3, Birc7, C3, Calr, Cat, Cd44, Cdc73, Cdh1, Cdk12, Cdkn2a, Dnmt3b, Gli1, Gpx4, H2-Aa, Hnrnpa0, Il1b, Il6,
Irf1, Kmt2d, Lrrc56, Map2k4, Mapk14, Mir20a, Mir31, Naip2, Nras, Pik3ca, Plce1, Pmepa1, Ppp2r1a, Psca, Pten, Ptpn13, Ptpra, Ptprz1, Rac1, Rnaset2a, Rtel1, Slc7a5, Smo, Stat1, Stat2,
Stat3, Stat4, Stat5a, Stat5b, Stat6, Trp53, Ubr5, Xiap

Disease: stomach carcinoma
A stomach cancer that is located in the stomach.
Identifier: DOID:5517
Synonyms: cancer of the stomach; carcinoma of stomach; gastric carcinoma
Parent terms: is a stomach cancer; is a carcinoma
Child terms with annotated genes: gastric adenocarcinoma (63); gastric cardia carcinoma (2); gastric body carcinoma (1)
